# negative regulation of DNA catabolic process

Organism: Rattus norvegicus
Source: Gene Ontology annotations
Aspect: biological process
Evidence codes: IDA direct assay

Any process that stops, prevents or reduces the frequency, rate or extent of DNA catabolic process.

Genes annotated directly (1):
- Rgn (regucalcin): involved in, IDA PMID:2001740

Further genes annotated to more specific terms (4):
- Dffa (DNA fragmentation factor subunit alpha)
- Dffb (DNA fragmentation factor subunit beta)
- Nmnat1 (nicotinamide nucleotide adenylyltransferase 1)
- Pam16 (presequence translocase associated motor 16)

Identifier: GO:1903625
Synonyms: down regulation of DNA breakdown; down regulation of DNA catabolic process; down regulation of DNA catabolism; down regulation of DNA degradation; down-regulation of DNA breakdown; down-regulation of DNA catabolic process
Parent terms: is a negative regulation of catabolic process; is a negative regulation of DNA metabolic process; is a regulation of DNA catabolic process
Regulates: negatively regulates DNA catabolic process
Child terms with annotated genes: negative regulation of apoptotic DNA fragmentation (4)
